Organism: Mus musculus
Source: TFLink, small-scale evidence

Targets (1):
- Cox4i1 (cytochrome c oxidase subunit 4I1): inferred by curator [TRRUST]; PMID 29087512, 19144849

Transcription factor: Grin1 (glutamate receptor, ionotropic, NMDA1 (zeta 1))
